GOBP_LUTEINIZATION
Homo sapiens, MSigDB 2026.2.Hs, GO biological process

luteinization

Exact source: GO:0001553

Members (6):
GDF9, INHBA, MMP2, PDGFRA, PTPRN, RETN
